Organism: Homo sapiens
Source: Harmonizome dataset GeneRIF Biological Term Annotations
Set type: biological term
Association: gene-biological term associations from literature-supported statements describing functions of genes
Measurement: association by literature curation

Genes (45):
ALDOA, APOA1, APOE, ATXN3, CA1, CA10, CA12, CA13, CA2, CA3, CA4, CA5A, CA6, CA7, CA8, CA9, CNTN1, EPAS1, EZR, HIF1A, HSPA5, IL6, KDM4B, LTF, MAPK14,
MKI67, NCCRP1, PGK1, PPARA, PPIA, PTGS2, PTPRZ1, SIRT3, SLC26A3, SLC2A1, SLC4A1, SLC4A2, SLC4A4, SLC9A1, SOD1, SOST, SP1, SRC, TP53, VHL

Gene set: carbonic
